EVSA-T
Homo sapiens, Harmonizome dataset Sanger Dependency Map Cancer Cell Line Proteomics

cell line derived from Breast Carcinoma Metastasis (Cell Model Passports, SIDM01042)

Link: https://cellmodelpassports.sanger.ac.uk/passports/SIDM01042
Set type: cell line
Association: gene-cell line associations by differential expression of genes across cell lines
Measurement: protein expression by mass spectrometry

Higher abundance (98):
JAM3, VAPB, POR, TIMM17A, ZBTB18, MAP7D1, GATB, COQ3, TFAP2D, PEX6, RDH13, EFHD1, RABAC1, PTCD1, PMPCB, MRPL39, KIAA0319L, REEP6, PDHX, HIBCH, BPHL, GATC, APOOL, BCAS1, ABHD11,
DLD, TIMM8B, GIT2, C11orf98, SEC16A, MIA3, NUDT8, HMGCR, ALOX15B, ADAM15, PDF, ASB6, OR52N2, TIMM10B, CCDC167, ACADSB, MRPL43, PPP1R3D, TBL2, SNX33, PRADC1, NDUFB10, SCOC, GTPBP10, ARPC1A,
ECI2, NUCB2, TMED9, PRODH, NDUFA6, MTO1, MDH2, KIF5C, ACSL1, MRM1, DLAT, NDUFS8, FRA1C, PDSS2, NR4A2, GM2A, ERGIC1, LOC102724978, CSTF1, ATAD3A, ALDH2, CLMN, MSRB3, CYP51A1, TIMM13,
EPHB4, MRPL23, MRPL49, DDX28, COX6C, EBAG9, DNAJA3, AZGP1, INTS7, PMPCA, ERLIN2, SPTBN2, PEX1, MEPCE, PEX26, FIS1, LYRM7, PRP4K, C2CD2L, MIA2, MRPL4, MRPL13, MRPL17

Lower abundance (96):
ACTR1A, ADPGK, AGPS, AP1M1, APOLD1, ASXL2, ATAD2B, ATRX, BAG5, BCL7B, BLM, BLMH, CADM1, CASP6, CBLL1, CCDC43, CFL2, CHAC2, CHD8, CPNE1, CSE1L, CSF3, CWC22, EEPD1, EFNB1,
EIF2AK2, EIF4A2, ELOF1, ESD, ESRRA, FNBP1L, GMEB2, GNAI2, GPR45, GSTP1, HBS1L, HDAC1, HERC2, HPCAL1, IMPA1, INTS3, ISYNA1, ITGB8, KIAA1143, KIF16B, LGALS1, LGALS3BP, LPCAT2, LRRC8A, MEMO1,
MICU1, MLKL, MROH2B, NAA25, NPTX1, OSGEP, OXNAD1, PAAF1, PADI2, PALLD, PARVA, PCID2, PHRF1, PPIE, PPM1F, PPP1R2, PPP4R1, PRKACA, PTPRJ, QKI, QPRT, RNF31, RTN4, RUNX1, RWDD1,
SKIC3, SLC25A40, SMAD4, SNRPB, SNX11, SNX15, SPATA16, SPATS2, SPC24, STAMBP, STK36, SYTL2, TBC1D10B, TIGAR, TK2, TM7SF3, UROS, VPS25, VPS33B, ZNF592, ZZZ3
